CREM (cAMP responsive element modulator)
Homo sapiens, ChEA3 tissue library, pancreas

Content: genes co-expressed with the factor in samples of this tissue

Co-expressed genes (300):
ARL14EP, ZNF22, PUS3, CRADD, SAP18, THAP2, PFDN5, BLOC1S2, BCAS2, ACTR10, COX16, KBTBD3, RAMAC, NDUFAF1, ALG5, SERP2, RXYLT1, NSMCE3, UCHL3, CDADC1, TATDN3, NSL1, DERL2, LYRM1, MED4,
DNAJC24, PRPF18, ETFRF1, RPL21, PPA1, RPL36AL, IFTAP, ARL3, TMEM126A, ANAPC16, PTS, TMBIM4, RLIG1, RPL41, SDHAF2, LYSET, SMIM12, TMEM208, LYSMD2, RPL11, EID1, GGPS1, NGDN, SPRYD7, WASHC3,
TMEM258, NUDT7, TRAPPC4, PARK7, ZNF32, SCGB2A1, BORCS7, COMMD6, MEAF6, SVBP, TMEM186, SKIC8, CISD1, MRPS31, EAPP, CAMTA1, RABGGTB, TDRD9, COMMD3, IMMP1L, SENP8, PIGBOS1, GON7, TMCO1, AKTIP,
VAMP4, MGST3, RIIAD1, GOLT1A, C11orf58, FDX1, RSL24D1, FAM227B, SRSF8, PPP2R3C, SNAPC5, LAMTOR5, ATP5MG, CGRRF1, C1orf50, RNLS, RWDD3, CIAO2B, RPS13, SERGEF, SELENOF, COX14, DPCD, LCMT1, SFTPD,
PHYH, MAGOH, MTHFS, MTERF2, NDUFA12, C10orf143, SARNP, COX4I1, GNG10, LYPLAL1, RTRAF, BEX5, CMAS, RCHY1, NTPCR, MDP1, TMEM50A, ALKBH3, COQ7, HSBP1, C11orf71, METTL18, MPC2, CCDC59, GABARAP,
ELP4, VPS29, SVIP, UFC1, MICOS10, ZFAND6, SRP14, PIGH, GTF2B, FUNDC2, TAT, SYF2, POMP, TMEM35B, NKIRAS1, SMIM10L1, TM2D3, RPL32P29, UQCC6, NDUFS5, SELENOK, THYN1, KICS2, TYW3, IFT43,
CWC15, SPCS2, DIABLO, BTF3P14, COQ10A, TRAPPC3, MRPS14, ISCA2, EEF1AKMT1, ORMDL2, MED31, GTF2A2, DPH5, TIMM9, ATF1, EMC7, HDDC3, TMEM242, GABARAPL2, C15orf61, RPL17, CENPS, PIERCE2, ERH, TM2D1,
BLOC1S1, CFAP68, WBP4, FAM204A, NDUFA5, ISCU, TMEM183A, BTF3L4, NENF, MED8, MRLN, MED11, CCDC181, SAT2, ZMYND12, DYRK4, MTIF3, PITHD1, ATP5MC2, DAD1, FAM161B, PLGRKT, SELENOS, SMCO4, MRPS33,
NDUFC2, CRYL1, RP11-701H24.9, ZCRB1, FDXACB1, ARPC5, CHCHD7, IFI27L1, GLOD4, SCCPDH, TPMT, RP11-231P20.2, RNASEK-C17orf49, NAP1L6P, TIMM22, TMEM126B, CHCHD1, ERP29, SELENOT, MRPL57, CHURC1-FNTB, SDF2, CTXN2, BORCS5, BRK1,
COMMD8, RAB4A, SCP2, FGF9, AC007906.1, ACYP1, MRPS21, CFAP36, TAF12, TIMM8B, COX20, ANAPC10, ATP6V1D, PSTK, BEND5, PIGC, RP11-87C12.2, RABIF, TMEM9B, PTPMT1, RPL12P30, DCTN6, SMIM1, DORIP1, ABHD13,
RPL36A-HNRNPH2, RP11-1099M24.7, BOLA2, RPS25, EMC3, COX7A2L, GABPB1, ELAVL4, PRMT9, MRPL46, C11orf52, SCG5, THTPA, DRAM2, RPL5P8, MICU2, TMEM218, PFDN2, RP11-691N7.6, TSNAX, NDUFAB1, TRMT112, MSRB2, ZCWPW2, OR7E47P,
RP11-359H3.1, CTD-2574D22.6, PYURF, GGACT, FAM177A1, ZNG1B, FSD2, MORN2, DYNC2LI1, CSTF3, NFU1, TXNDC17, IMMP2L, RAB18, POP5, IER3IP1, GTF3A, CNPY2, PDCD6IPP2, DSTNP2, C1D, DNAJC12, NPC2, C8orf76, RPS27L
